GO term: cardiac muscle cell proliferation
Species: Gallus gallus
Database: Gene Ontology annotations
Description: The expansion of a cardiac muscle cell population by cell division.
Identifier: GO:0060038
Synonyms: cardiac myocyte proliferation; heart muscle cell proliferation
Parent terms: is a striated muscle cell proliferation; part of cardiac muscle tissue growth
Aspect: biological process
Evidence codes: IEA electronic annotation; ISA sequence alignment; ISS sequence or structural similarity

Genes annotated directly (3):
- TGFB2 (transforming growth factor beta 2): involved in, ISS; IEA; ISA PMID:10401723
- NOTCH1 (notch 1): involved in, IEA
- BMP10 (bone morphogenetic protein 10): involved in, IEA
